microRNA set: SERPINF2
Species: Homo sapiens
Database: miEAA, miRTarBase mature

microRNAs (13):
hsa-miR-4685-3p, hsa-miR-204-5p, hsa-miR-211-5p, hsa-miR-6887-3p, hsa-miR-4768-5p, hsa-miR-224-5p, hsa-miR-6892-3p, hsa-miR-3191-5p, hsa-miR-6809-3p, hsa-miR-6833-3p, hsa-miR-4687-5p, hsa-miR-6832-3p, hsa-miR-4287
